CAPN11 (Homo sapiens): relations recorded in MSigDB transcription factor motif sets

CAPN11 has its expression controlled by MEIS1; MYB.